Organism: Caenorhabditis elegans
Source: WormEnrichr library Coexpression Predicted GO Biological Process 2018
Set type: genes predicted for the term from their co-expression with genes already linked to it

Genes (200):
apr-1, dhc-1, egl-45, dis-3, nhl-2, mlst-8, wve-1, set-16, pms-2, sin-3, parg-1, ced-7, rrf-3, vps-15, T05H10.1, rme-6, unc-26, dpy-28, apc-1, eel-1, vps-50, dhhc-8, clh-6, Y54E10A.11, ints-1,
drp-1, unc-40, glp-1, ubr-5, ppk-3, ama-1, cand-1, R05D3.12, glo-2, gap-3, mdt-17, ddb-1, gck-4, hgap-2, smgl-1, cogc-1, pifk-1A, rod-1, dna-2, nfi-1, pigw-1, rha-2, him-1, npp-3, ssl-1,
dog-1, mel-28, mrp-7, ttc-7, smc-4, sec-8, let-363, par-4, mtm-3, epg-5, F26F2.7, let-711, eat-3, polq-1, npp-14, cogc-3, uso-1, xpd-1, prp-8, apc-17, pad-1, trpp-8, ikke-1, mrck-1, nmy-2,
mut-7, fln-1, sep-1, clk-2, vps-13D, arid-1, pezo-1, tat-3, tbc-9, atm-1, usp28, tra-2, rbc-1, his-48, uba-1, rgr-1, F22G12.4, zyg-8, vps-11, ints-2, chc-1, daf-2, skih-2, marc-6, F44E7.4,
scc-3, npp-21, vps-18, scc-2, cua-1, hcp-1, npp-6, tbc-17, msh-6, zyg-9, vps-16, gop-1, rme-8, ego-2, pmr-1, lat-1, pole-1, kin-18, rict-1, mtk-1, catp-6, lin-13, depd-5, vab-1, Y54E2A.4,
npp-10, agef-1, sinh-1, rin-1, toe-1, snrp-200, sax-2, taf-1, Y59C2A.2, sur-2, rabx-5, phkb-1, mre-11, lex-1, taf-2, vps-54, sel-2, golg-2, Y48C3A.20, psme-4, rtel-1, sqv-6, wrn-1, crml-1, npp-15,
klp-19, F10G7.10, soap-1, W07E11.1, xrn-1, F55F10.1, R06F6.8, znfx-1, gcn-2, snf-6, daf-15, tim-1, gpa-16, gex-3, let-765, hmp-2, athp-2, sax-7, phka-1, gcn-1, lars-1, dagl-2, sftb-1, top-3B, hecd-1,
alkb-8, spr-5, Y45F10D.7, cpsf-1, lpd-3, rde-12, T16G12.6, sdc-3, rde-1, cmtr-1, atl-1, hpo-11, pold-1, aspm-1, ubr-1, tftc-1, hira-1, trr-1, F46F11.1, smg-3, smg-1, F25G6.9, plx-1, met-2, ZK524.4

Set: phosphatidylinositol phosphorylation (GO:0046854)
